Slc16a2
Mus musculus, miEAA, NPInter mature

microRNAs (4):
mmu-miR-188-3p mmu-miR-30c-1-3p mmu-miR-30c-2-3p mmu-miR-3471
